overactive bladder syndrome
Saccharomyces cerevisiae S288C, Alliance of Genome Resources disease annotations

A bladder disease characterized by urinary urgency without urinary tract infection or obvious pathology, usually accompanied by urinary frequency and nocturia.

Identifier: DOID:0070355
Synonyms: OAB; overactive bladder; Overactive Detrusor; Overactive Detrusor Function; overactive urinary bladder; urgency-frequency syndrome
Parent terms: is a syndrome; is a bladder disease; is a Lower Urinary Tract Symptoms
Evidence codes: IEA electronic annotation

Associated genes (1):
- YVC1 (Yvc1p): marker via orthology, IEA based on Trpv1 (Rno)
